Cell type: Natural killer (NK) cells, Liver
Species: Mus musculus
Database: singleCellBase
Subtypes: T cells/Natural killer (NK) cells
Papers: Immunomodulatory activity of lenvatinib contributes to antitumor activity in the Hepa1-6 hepatocellular carcinoma model | Toxoplasma gondii infection drives conversion of NK cells into ILC1-like cells | Intestinal IL-17R Signaling Constrains IL-18-Driven Liver Inflammation by the Regulation of Microbiome-Derived Products | Hepatocyte-specific TAK1 deficiency drives RIPK9 kinase-dependent inflammation to promote liver fibrosis and hepatocellular carcinoma | Osteopontin Expression Identifies a Subset of Recruited Macrophages Distinct from Kupffer Cells in the Fatty Liver
Tissue: Liver

Markers, PMID 30447042 (2):
- Cd247 (CD247 antigen)
- Ncr1 (natural cytotoxicity triggering receptor 1)

Markers, PMID 31393266 (3):
- Klrb1c (killer cell lectin-like receptor subfamily B member 1C)
- Ncr1 (natural cytotoxicity triggering receptor 1)
- Eomes (eomesodermin)

Markers, PMID 31747600 (2):
Cd3e-, Nkg7

Markers, PMID 32513687 (2):
Cd3d, Nkg7

Markers, PMID 32888418 (3):
- Jrf8
- Ncr1 (natural cytotoxicity triggering receptor 1)
- Spn (sialophorin)

Markers, PMID 33391261 (4):
- S100a8 (S100 calcium binding protein A8 (calgranulin A))
- Cxcl2 (C-X-C motif chemokine ligand 2)
- Il1b (interleukin 1 beta)
- S100a9 (S100 calcium binding protein A9 (calgranulin B))
